Organism: Homo sapiens
Source: Enrichr library PFOCR Pathways 2023
Set type: genes read from a pathway figure of a published paper
Resource: https://pfocr.wikipathways.org/

Genes (9):
CCL12, CCL2, CCL20, CXCL1, CXCL2, GLI1, PTCH1, SHH, SMO

Gene list: PMC4196962 F6
Study: PMC4196962
